abnormal nitric oxide homeostasis
Rattus norvegicus, Rat Genome Database, Mammalian Phenotype annotations

anomaly in the processes involved in the maintenance of an internal equilibrium of nitric oxide, a free radical gas and a potent vasodilator

Identifier: MP:0003957
Synonyms: abnormal endothelium derived relaxation factor homeostasis
Parent terms: is a abnormal gas homeostasis

Genes whose perturbation gives this phenotype (1):
- Il1rl2 (interleukin 1 receptor-like 2): PMID:32048631
